SM1L.ppa
Caenorhabditis elegans, WormBase anatomy annotations

post-embryonic cell of pedigree SM1L.ppa

Identifier: WBbt:0007296
Parent terms: is a post-embryonic cell

Genes expressed here (1):
- dig-1 (Mesocentin): WBPaper00028377
